Gene set: selplg
Species: Homo sapiens
Database: Harmonizome dataset GeneRIF Biological Term Annotations
Description: selectin P ligand. This gene encodes a glycoprotein that functions as a high affinity counter-receptor for the cell adhesion molecules P-, E- and L- selectin expressed on myeloid cells and stimulated T lymphocytes. As such, this protein plays a critical role in leukocyte trafficking during inflammation by tethering of leukocytes to activated platelets or endothelia expressing selectins. This protein requires two post-translational modifications, tyrosine sulfation and the addition of the sialyl Lewis x tetrasaccharide (sLex) to its O-linked glycans, for its high-affinity binding activity. Aberrant expression of this gene and polymorphisms in this gene are associated with defects in the innate and adaptive immune response. Alternate splicing results in multiple transcript variants.[provided by RefSeq, Apr 2011] (NCBI Entrez Gene Database, 6404)
Set type: biological term
Association: gene-biological term associations from literature-supported statements describing functions of genes
Measurement: association by literature curation

Genes (3):
- SELP (selectin P)
- CORO1C (coronin 1C)
- SELPLG (selectin P ligand)
